Microvesicular Hepatic Steatosis MP:0031116
Mus musculus, Enrichr library MGI Mammalian Phenotype Level 4 2024

Set type: genes associated with a phenotype
Resource: http://www.informatics.jax.org/

Genes (32):
Acad8, Acadl, Acadm, Acox1, Adcyap1, Adk, Agpat2, Ahr, Alms1, Bcs1l, Bscl2, Cbs, Cthrc1, Decr1, Fstl3, Gstz1, Hadha, Hmgcs2, Iars1, Lactb2, Ldlr, Lepr, Gck, Mc4r, Mthfr,
Phyh, Pitpna, Pparg, Ptger4, THUMPD3-AS1, Txnip, Wdr11
